MPP1
Homo sapiens, miEAA, miRTarBase mature

microRNAs (4):
hsa-miR-15b-5p, hsa-miR-32-5p, hsa-miR-92a-3p, hsa-miR-92b-3p
